GO term: solute:inorganic anion antiporter activity
Species: Homo sapiens
Database: Gene Ontology annotations
Description: Enables the transfer of a solute or solutes from one side of a membrane to the other according to the reaction: inorganic anion(out) + solute(in) = inorganic anion (in) + solute(out).
Identifier: GO:0005452
Synonyms: inorganic anion exchanger activity
Parent terms: is a antiporter activity
Child terms with annotated genes: organophosphate:phosphate antiporter activity (7); sulfate:bicarbonate antiporter activity (2); chloride:proton antiporter activity (2); chloride:bicarbonate antiporter activity (16); sulfate:chloride antiporter activity (1)
Aspect: molecular function
Evidence codes: IDA direct assay; IEA electronic annotation; IMP mutant phenotype; ISS sequence or structural similarity; TAS traceable author statement

Genes annotated directly (15):
- SLC22A11 (solute carrier family 22 member 11): enables, IDA PMID:15037815
- SLC22A6 (solute carrier family 22 member 6): enables, IDA PMID:15037815
- SLC22A8 (solute carrier family 22 member 8): enables, IDA PMID:15037815
- SLC25A14 (solute carrier family 25 member 14): enables, IDA PMID:31356773; IEA
- SLC25A30 (solute carrier family 25 member 30): enables, IDA PMID:31356773; IEA
- SLC26A1 (solute carrier family 26 member 1): enables, IDA PMID:12713736; IDA PMID:27125215; IEA
- SLC26A2 (solute carrier family 26 member 2): enables, IDA PMID:20219950; IEA
- SLC26A3 (solute carrier family 26 member 3): enables, TAS
- SLC26A6 (solute carrier family 26 member 6): enables, IDA PMID:15548529; IMP PMID:20501439; IDA PMID:27681177; TAS; 1 more
- SLC26A9 (solute carrier family 26 member 9): enables, IDA PMID:15800055; IDA PMID:22544634
- SLC4A1 (solute carrier family 4 member 1 (Diego blood group)): enables, IDA PMID:14734552; IDA PMID:24121512; TAS; IEA
- SLC4A10 (solute carrier family 4 member 10): enables, TAS; IEA
- SLC4A2 (solute carrier family 4 member 2): enables, TAS; IEA
- SLC4A3 (solute carrier family 4 member 3): enables, TAS PMID:7923606; TAS; IEA
- SLC4A8 (solute carrier family 4 member 8): enables, TAS; IEA

Genes annotated directly: enables, IEA (5):
SLC4A9 SLC4A4 SLC4A11 SLC4A5 SLC4A7

Further genes annotated to more specific terms (14):
CLCN3, CLCN7, SLC25A23, SLC25A24, SLC25A25, SLC25A41, SLC26A11, SLC26A4, SLC26A5, SLC26A7, SLC26A8, SLC37A1, SLC37A2, SLC37A4
